Relations of Homo sapiens C3orf49 in curated interaction databases, through Pathway Commons

C3orf49 interacts with BPTF (BioGRID) [PMID 33961781]; CARNMT1 (BioGRID) [PMID 33961781]; CENPB (BioGRID) [PMID 33961781]; DPYSL3 (BioGRID) [PMID 33961781]; FARP2 (BioGRID) [PMID 33961781]; NEPRO (BioGRID) [PMID 33961781]; RBM14 (BioGRID) [PMID 33961781]; SENP3 (BioGRID) [PMID 33961781]; STX3 (BioGRID) [PMID 33961781]; TEX10 (BioGRID) [PMID 33961781]; TRIM41 (BioGRID) [PMID 33961781]; TSPYL2 (BioGRID) [PMID 33961781]; UBTF (BioGRID) [PMID 33961781]; ZDBF2 (BioGRID) [PMID 33961781].